GO term: 2-oxoglutarate decarboxylation to succinyl-CoA
Species: Gallus gallus
Database: Gene Ontology annotations
Description: The chemical reactions and pathways resulting in the formation of succinyl-CoA from 2-oxoglutarate.  In most organisms, this pathway is part of the TCA cycle and comprises a series of three reactions carried out by a multisubunit complex called the '2-oxoglutarate dehydrogenase complex', even though 2-oxoglutarate dehydrogenase activity describes only one of those reactions. The combination of the three reactions can be summarized as: 2-oxoglutarate + coenzyme A + NAD+ -> succinyl-CoA + CO2 + NADH.
Identifier: GO:0120551
Synonyms: 2-ketoglutarate dehydrogenase system; 2-oxoglutarate dehydrogenase system; 2alpha-ketoglutarate dehydrogenase system
Parent terms: is a 2-oxoglutarate metabolic process; is a succinyl-CoA biosynthetic process; part of tricarboxylic acid cycle
Aspect: biological process
Evidence codes: IEA electronic annotation

Genes annotated directly (1):
- DLD (dihydrolipoamide dehydrogenase): involved in, IEA
